Organism: Sus scrofa
Source: Gene Ontology annotations
Aspect: cellular component
Further genes annotated only to more specific terms: 310
Evidence codes: IBA biological aspect of ancestor; IEA electronic annotation; ISS sequence or structural similarity; NAS non-traceable author statement

Genes annotated directly (10):
- ACTB: is active in, IBA | located in, ISS; IEA
- CAPZA1: located in, NAS PMID:37228182
- CAPZB: located in, NAS PMID:37228182
- F1SCI4: colocalizes with, IBA
- FMN2 (formin 2): colocalizes with, IEA | located in, IEA
- MSRB1 (methionine sulfoxide reductase B1): colocalizes with, IEA; ISS
- MYLK3 (myosin light chain kinase 3): colocalizes with, IBA
- RIGI (RNA sensor RIG-I): located in, IEA; ISS
- TPM1 (tropomyosin 1): located in, ISS
- TPM4 (tropomyosin 4): located in, ISS

Genes annotated directly: located in, IEA (80):
- A0A287AMU3
- A0A8W4FFN5
- ABL1 (ABL proto-oncogene 1, non-receptor tyrosine kinase)
- ABL2 (ABL proto-oncogene 2, non-receptor tyrosine kinase)
- ABLIM2
- ABRA
- ACTG1
- ADAM17 (ADAM metallopeptidase domain 17)
- AFAP1
- AHNAK (AHNAK nucleoprotein)
- AIF1L (allograft inflammatory factor 1 like)
- ALDOA (aldolase, fructose-bisphosphate A)
- ARHGAP21 (Rho GTPase activating protein 21)
- ARHGAP35 (Rho GTPase activating protein 35)
- ARPC1A
- ARPC1B
- ARPC2
- ARPC5
- ARPC5L
- ARSJ (arylsulfatase family member J)
- CARMIL2 (capping protein regulator and myosin 1 linker 2)
- CATIP (ciliogenesis associated TTC17 interacting protein)
- CDC42EP1 (CDC42 effector protein 1)
- CDC42EP3 (CDC42 effector protein 3)
- CDC42EP4 (CDC42 effector protein 4)
- CDH1 (cadherin 1)
- CGNL1 (cingulin like 1)
- CORO1A (coronin 1A)
- CRK (CRK proto-oncogene, adaptor protein)
- CTNNA1 (catenin alpha 1)
- DAPK1 (death associated protein kinase 1)
- DBN1 (drebrin 1)
- DHX9 (DExH-box helicase 9)
- DST (dystonin)
- EZR (ezrin)
- F1SNX3
- GAS2L3 (growth arrest specific 2 like 3)
- GBP1 (guanylate binding protein 1)
- HSPB7 (heat shock protein family B (small) member 7)
- IFIT5 (interferon induced protein with tetratricopeptide repeats 5)
- IQGAP1 (IQ motif containing GTPase activating protein 1)
- KLHL2 (kelch like family member 2)
- KPTN
- LIMCH1 (LIM and calponin homology domains 1)
- LMO7 (LIM domain 7)
- MYH14 (myosin heavy chain 14)
- MYH9 (myosin heavy chain 9)
- MYLK (myosin light chain kinase)
- MYOZ1 (myozenin 1)
- MYRIP (myosin VIIA and Rab interacting protein)
- NCOA5 (nuclear receptor coactivator 5)
- PALLD (palladin, cytoskeletal associated protein)
- PALMD (palmdelphin)
- PDLIM2 (PDZ and LIM domain 2)
- PDLIM3 (PDZ and LIM domain 3)
- PDLIM4 (PDZ and LIM domain 4)
- PDLIM7 (PDZ and LIM domain 7)
- PKNOX2 (PBX/knotted 1 homeobox 2)
- PPP1R12A (protein phosphatase 1 regulatory subunit 12A)
- PPP1R9A (protein phosphatase 1 regulatory subunit 9A)
- PPP1R9B (protein phosphatase 1 regulatory subunit 9B)
- PRKRIP1 (PRKR interacting protein 1)
- RAB5A (RAB5A, member RAS oncogene family)
- RINL (Ras and Rab interactor like)
- RND1 (Rho family GTPase 1)
- SEPTIN7 (septin 7)
- SEPTIN9 (septin 9)
- SHROOM4 (shroom family member 4)
- SNCA (synuclein alpha)
- SPECC1L (sperm antigen with calponin homology and coiled-coil domains 1 like)
- SPRY2 (sprouty RTK signaling antagonist 2)
- STK38L (serine/threonine kinase 38 like)
- STOML2 (stomatin like 2)
- TMEM63B (transmembrane protein 63B)
- USH1G (USH1 protein network component sans)
- UTRN (utrophin)
- VASP (vasodilator stimulated phosphoprotein)
- VCL (vinculin)
- WIPF1 (WAS/WASL interacting protein family member 1)
- ZYX (zyxin)

Genes annotated directly: is active in, IBA (43):
A0A286ZN10 A0A8W4FCC3 ABLIM3 ACTBL2 ACTE1 ACTL10 ACTL8 ACTL9 ACTRT2 ACTRT3 ARHGAP36 AVIL CAPG CNN1 CNN2 DMTN ESPNL FILIP1L FLII GSN LOC100154405 MICAL1 MYO1B MYO1C MYO1D
MYO1E MYO1F MYO1G MYO1H MYO5B MYO5C MYO7A MYOZ3 OPHN1 PARVB PARVG PEAK3 SCIN SYNPO2L TAGLN2 TAGLN3 VIL1 VILL

Genes annotated directly: is active in, IBA | located in, IEA (27):
A0A287BRC5, ABLIM1, ARHGAP6, BIN3, CFL1, CFL2, CNN3, CTTNBP2NL, DENND2A, DSTN, FILIP1, FSCN2, HAX1, LIMA1, LUZP1, MACF1, MPRIP, MTSS1, MYO1A, MYO5A, MYO6, PEAK1, SRCIN1, SVIL, SYNPO2,
TRIOBP, TTC17

Genes annotated directly: colocalizes with, IEA (5):
BAIAP2L1, FER, FGR, PDXP, TAOK2

Complexes and other annotated entities (1):
- F-actin capping protein complex, CAPZA1 variant: located in, NAS PMID:37228182

GO term: actin cytoskeleton
The part of the cytoskeleton (the internal framework of a cell) composed of actin and associated proteins. Includes actin cytoskeleton-associated complexes.
Identifier: GO:0015629
Parent terms: is a cytoskeleton
Child terms with annotated genes: striated muscle thin filament (17); dynactin complex (12); actin filament (88); Arp2/3 protein complex (8); F-actin capping protein complex (6); myosin complex (49); cortical actin cytoskeleton (57); actin filament bundle (57); actomyosin (54); actin-based cell projection (168); postsynaptic actin cytoskeleton (6)
